turbinate bone
Mus musculus, Alliance of Genome Resources curated wild-type expression

Identifier: EMAPA:25093
Parent terms: is a nasal bone; part of viscerocranium
Aspect: anatomical structure

Genes expressed here (12):
- Kif26a (kinesin family member 26A): (TS27, RNA in situ) PMID:41360914; (TS28, RNA in situ) PMID:41360914
- Slc8a1 (solute carrier family 8 (sodium/calcium exchanger), member 1): (TS28, RT-PCR) PMID:17311327
- Ccn2 (cellular communication network factor 2): (TS27, RNA in situ) PMID:12712324
- Slc8a2 (solute carrier family 8 (sodium/calcium exchanger), member 2): (TS28, RT-PCR) PMID:17311327
- Slc24a1 (solute carrier family 24 (sodium/potassium/calcium exchanger), member 1): (TS28, RT-PCR) PMID:17311327
- Pax6 (paired box 6): (TS28, western) PMID:8756438
- Gpx2 (glutathione peroxidase 2): (TS26, RNA in situ) PMID:21323725; (TS25, RNA in situ) PMID:21323725
- Neo1 (neogenin): (TS26, RNA in situ) PMID:9441666; (TS25, RNA in situ) PMID:9441666
- Slc24a3 (solute carrier family 24 (sodium/potassium/calcium exchanger), member 3): (TS28, RT-PCR) PMID:17311327
- Bpifa1 (BPI fold containing family A, member 1): (TS28, RNA in situ) PMID:10224143
- Slc8a3 (solute carrier family 8 (sodium/calcium exchanger), member 3): (TS28, RT-PCR) PMID:17311327
- Slc24a2 (solute carrier family 24 (sodium/potassium/calcium exchanger), member 2): (TS28, RT-PCR) PMID:17311327
